TMEM176A (Homo sapiens): relations recorded in curated interaction databases

TMEM176A interacts with CD79A (IntAct/BioGRID) [PMID 32296183]; CERS4 (IntAct/BioGRID) [PMID 32296183]; GOLM1 (IntAct/BioGRID) [PMID 32296183]; HIVEP1 (BioGRID) [PMID 21988832]; HNF4A (BIND) [PMID 14988562]; KCNK5 (IntAct/BioGRID) [PMID 32296183]; LITAF (IntAct) [PMID 32814053]; MFSD14B (IntAct/BioGRID) [PMID 32296183]; MTIF3 (IntAct/BioGRID) [PMID 32296183]; RETREG3 (IntAct/BioGRID) [PMID 32296183]; RIDA (BioGRID) [PMID 21988832]; SCD5 (BioGRID) [PMID 32296183]; SGPL1 (IntAct/BioGRID) [PMID 32296183]; TGM2 (BioGRID) [PMID 21988832]; TIMMDC1 (IntAct/BioGRID) [PMID 32296183]; TMEM176B (IntAct/BioGRID) [PMID 32296183]; TMX2 (IntAct/BioGRID) [PMID 32296183]; VKORC1 (BioGRID) [PMID 21103663].